Set: PMC9545041-PCMR-35-517-s005.xlsx-WGCNA modules-Down Brown
Species: Homo sapiens
Database: Enrichr library Rummagene signatures
Study: PMC9545041
Set type: gene sets mined from supplementary tables of open-access papers
Resource: https://rummagene.com/

Labelled down (139):
- SLC20A1 (solute carrier family 20 member 1)
- SP140 (SP140 nuclear body protein)
- MPG (N-methylpurine DNA glycosylase)
- PRNP (prion protein (Kanno blood group))
- COL22A1 (collagen type XXII alpha 1 chain)
- FLRT3 (fibronectin leucine rich transmembrane protein 3)
- TNFRSF21 (TNF receptor superfamily member 21)
- REEP3 (receptor accessory protein 3)
- CSF1 (colony stimulating factor 1)
- DHRS3 (dehydrogenase/reductase 3)
- PRSS23 (serine protease 23)
- KIAA1755 (KIAA1755)
- PCDH1 (protocadherin 1)
- SUN2 (Sad1 and UNC84 domain containing 2)
- SH3BGRL3 (SH3 domain binding glutamate rich protein like 3)
- S100A6 (S100 calcium binding protein A6)
- NDRG1 (N-myc downstream regulated 1)
- S100A4 (S100 calcium binding protein A4)
- ACP6 (acid phosphatase 6, lysophosphatidic)
- NT5E (5'-nucleotidase ecto)
- PDE1C (phosphodiesterase 1C)
- TFAP2C (transcription factor AP-2 gamma)
- NTM (neurotrimin)
- NUCB2 (nucleobindin 2)
- PLAUR (plasminogen activator, urokinase receptor)
- CFI (complement factor I)
- MGP (matrix Gla protein)
- ITGA1 (integrin subunit alpha 1)
- DKK3 (dickkopf Wnt signaling pathway inhibitor 3)
- EMP2 (epithelial membrane protein 2)
- AIM2 (absent in melanoma 2)
- CERKL (CERK like autophagy regulator)
- PLCE1 (phospholipase C epsilon 1)
- COL13A1 (collagen type XIII alpha 1 chain)
- LMO7 (LIM domain 7)
- RHBDF1 (rhomboid 5 homolog 1)
- COL27A1 (collagen type XXVII alpha 1 chain)
- S1PR2 (sphingosine-1-phosphate receptor 2)
- STARD13 (StAR related lipid transfer domain containing 13)
- CSGALNACT1 (chondroitin sulfate N-acetylgalactosaminyltransferase 1)
- CD22 (CD22 molecule)
- LIMCH1 (LIM and calponin homology domains 1)
- ABLIM3 (actin binding LIM protein family member 3)
- NRXN3 (neurexin 3)
- DGAT2 (diacylglycerol O-acyltransferase 2)
- MAP1B (microtubule associated protein 1B)
- TMEM121 (transmembrane protein 121)
- MAP9 (microtubule associated protein 9)
- ITGA4 (integrin subunit alpha 4)
- UBASH3B (ubiquitin associated and SH3 domain containing B)
- AHR (aryl hydrocarbon receptor)
- TF (transferrin)
- FAM234A (family with sequence similarity 234 member A)
- FGL2 (fibrinogen like 2)
- CSRP1 (cysteine and glycine rich protein 1)
- S100A10 (S100 calcium binding protein A10)
- RHOC (ras homolog family member C)
- SERTAD4 (SERTA domain containing 4)
- SEC14L2 (SEC14 like lipid binding 2)
- CDH2 (cadherin 2)
- FZD1 (frizzled class receptor 1)
- TIAM1 (TIAM Rac1 associated GEF 1)
- MOSMO (modulator of smoothened)
- KHDRBS3 (KH RNA binding domain containing, signal transduction associated 3)
- IGFBP3 (insulin like growth factor binding protein 3)
- FUT8 (fucosyltransferase 8)
- LAMB1 (laminin subunit beta 1)
- SLC22A17 (solute carrier family 22 member 17)
- EPHB3 (EPH receptor B3)
- SDC2 (syndecan 2)
- CHST3 (carbohydrate sulfotransferase 3)
- THBS1 (thrombospondin 1)
- CHPF2 (chondroitin polymerizing factor 2)
- CHST1 (carbohydrate sulfotransferase 1)
- PITPNM2 (phosphatidylinositol transfer protein membrane associated 2)
- CCN2 (cellular communication network factor 2)
- SERPINE2 (serpin family E member 2)
- ART3 (ADP-ribosyltransferase 3 (inactive))
- EXT2 (exostosin glycosyltransferase 2)
- NCAM1 (neural cell adhesion molecule 1)
- TXNDC15 (thioredoxin domain containing 15)
- SLC6A6 (solute carrier family 6 member 6)
- ITGB5 (integrin subunit beta 5)
- P3H1 (prolyl 3-hydroxylase 1)
- MMP2 (matrix metallopeptidase 2)
- TGFB1I1 (transforming growth factor beta 1 induced transcript 1)
- SLC35F1 (solute carrier family 35 member F1)
- CSRP2 (cysteine and glycine rich protein 2)
- SH3PXD2A (SH3 and PX domains 2A)
- MMP16 (matrix metallopeptidase 16)
- HOXC13 (homeobox C13)
- S100A3 (S100 calcium binding protein A3)
- COTL1 (coactosin like F-actin binding protein 1)
- NFE2L3 (NFE2 like bZIP transcription factor 3)
- KCNN4 (potassium calcium-activated channel subfamily N member 4)
- NECTIN3 (nectin cell adhesion molecule 3)
- SYNM (synemin)
- FAM20C (FAM20C golgi associated secretory pathway kinase)
- CD74 (CD74 molecule)
- HIVEP3 (HIVEP zinc finger 3)
- CHPF (chondroitin polymerizing factor)
- TSPAN13 (tetraspanin 13)
- EMILIN1 (elastin microfibril interfacer 1)
- PODXL (podocalyxin like)
- GLG1 (golgi glycoprotein 1)
- LOXL3 (lysyl oxidase like 3)
- LPAR1 (lysophosphatidic acid receptor 1)
- CAVIN3 (caveolae associated protein 3)
- CCL2 (C-C motif chemokine ligand 2)
- SGCB (sarcoglycan beta)
- TGFBI (transforming growth factor beta induced)
- MGLL (monoglyceride lipase)
- COL18A1 (collagen type XVIII alpha 1 chain)
- CIITA (class II major histocompatibility complex transactivator)
- AMOTL1 (angiomotin like 1)
- ANKH (ANKH inorganic pyrophosphate transport regulator)
- RNASE4 (ribonuclease A family member 4)
- NGFR (nerve growth factor receptor)
- MMP15 (matrix metallopeptidase 15)
- PDGFA (platelet derived growth factor subunit A)
- ITM2B (integral membrane protein 2B)
- ARHGEF6 (Rac/Cdc42 guanine nucleotide exchange factor 6)
- SNAI1 (snail family transcriptional repressor 1)
- TRAF1 (TNF receptor associated factor 1)
- LOXL4 (lysyl oxidase like 4)
- MRPS6 (mitochondrial ribosomal protein S6)
- TMEM171 (transmembrane protein 171)
- SIPA1L2 (signal induced proliferation associated 1 like 2)
- SLITRK6 (SLIT and NTRK like family member 6)
- EHD3 (EH domain containing 3)
- FAM3C (FAM3 metabolism regulating signaling molecule C)
- GDNF (glial cell derived neurotrophic factor)
- CADM4 (cell adhesion molecule 4)
- SMTN (smoothelin)
- DAP (death associated protein)
- COL16A1 (collagen type XVI alpha 1 chain)
- SP140L (SP140 like nuclear body protein)
- ARSJ (arylsulfatase family member J)
- GNG2 (G protein subunit gamma 2)
